Organism: Xenopus tropicalis
Source: Xenbase phenotype annotations

Genes whose perturbation gives this phenotype (4):
- otx2 (orthodenticle homeobox 2): morpholino injection PMID:25005894
- crx (cone-rod homeobox): morpholino injection PMID:25005894
- lhx1 (LIM homeobox 1): morpholino injection PMID:25005894
- gsc (goosecoid homeobox): morpholino injection PMID:25005894

Phenotype: absent optic stalk
Absence of optic stalk.
Identifier: XPO:0103305
Synonyms: missing optic stalk
